hyaluronic acid binding
Bos taurus, Gene Ontology annotations

Binding to hyaluronic acid, a polymer composed of repeating dimeric units of glucuronic acid and N-acetyl glucosamine.

Identifier: GO:0005540
Synonyms: hyaluronan binding
Parent terms: is a carboxylic acid binding
Aspect: molecular function
Evidence codes: IBA biological aspect of ancestor; IEA electronic annotation; ISS sequence or structural similarity

Genes annotated directly (5):
- C1QBP (complement C1q binding protein): enables, ISS; IEA
- CD44 (CD44 molecule): enables, IEA; IBA
- HYAL2 (hyaluronidase 2): enables, ISS
- IMPG1 (interphotoreceptor matrix proteoglycan 1): enables, ISS
- LYVE1 (lymphatic vessel endothelial hyaluronan receptor 1): enables, IEA; ISS; IBA

Genes annotated directly: enables, IEA (15):
STAB2 BCAN HAPLN1 VCAN ACAN TNFAIP6 HMMR HAPLN3 IMPG2 STAB1 NCAN HAPLN4 HAPLN2 ITIH2 SUSD5
